Relations of Homo sapiens INSIG2 in curated interaction databases, through Pathway Commons

INSIG2 interacts with ABHD4 (IntAct/BioGRID) [PMID 32296183]; ACTG1 (BioGRID) [PMID 32322062]; ACTN4 (BioGRID) [PMID 32322062]; ADRM1 (BioGRID) [PMID 19815544]; AFTPH (BioGRID) [PMID 32322062]; ALYREF (BioGRID) [PMID 32322062]; AMFR (BioGRID) [PMID 19815544, 30733434]; ANXA2 (BioGRID) [PMID 32322062]; APRT (BioGRID) [PMID 32322062]; AQP2 (IntAct/BioGRID) [PMID 32296183]; AQP6 (IntAct/BioGRID) [PMID 32296183]; ARCN1 (BioGRID) [PMID 32322062]; ARID4B (BioGRID) [PMID 32322062]; ASTN2 (BioGRID) [PMID 32322062]; ATP5F1A (BioGRID) [PMID 32322062]; ATP6AP1 (BioGRID) [PMID 32322062]; ATP6V0B (IntAct/BioGRID) [PMID 32296183]; BAG6 (BioGRID) [PMID 19815544]; BIK (IntAct/BioGRID) [PMID 32296183]; BTBD7 (BioGRID) [PMID 32322062]; CAB39 (BioGRID) [PMID 32322062]; CAND1 (BioGRID) [PMID 32322062]; CANX (BioGRID) [PMID 32322062]; CCDC30 (BioGRID) [PMID 32322062]; CCN2 (BioGRID) [PMID 32322062].
INSIG2 interacts with CD40 (IntAct/BioGRID) [PMID 32296183]; CD79A (IntAct/BioGRID) [PMID 32296183]; CKAP2 (BioGRID) [PMID 32322062]; CLSTN1 (BioGRID) [PMID 32322062]; CMAS (BioGRID) [PMID 32322062]; COPA (BioGRID) [PMID 32322062]; COPB2 (BioGRID) [PMID 32322062]; COPE (BioGRID) [PMID 32322062]; COPS3 (BioGRID) [PMID 32322062]; CPLX4 (IntAct/BioGRID) [PMID 32296183]; CREB3L1 (IntAct/BioGRID) [PMID 32296183]; CSNK1E (BioGRID) [PMID 32322062]; CYBC1 (IntAct/BioGRID) [PMID 32296183]; CYFIP1 (BioGRID) [PMID 32322062]; DDX39A (BioGRID) [PMID 32393512]; DSP (BioGRID) [PMID 19815544]; EBP (IntAct/BioGRID) [PMID 32296183]; EEF1A1 (BioGRID) [PMID 32322062]; ELFN2 (BioGRID) [PMID 32322062]; ENO1 (BioGRID) [PMID 19815544]; EPN3 (BioGRID) [PMID 32322062]; FAF2 (BioGRID) [PMID 19815544]; FAM209A (IntAct/BioGRID) [PMID 32296183]; FASN (BioGRID) [PMID 32322062]; FLNA (BioGRID) [PMID 32322062].
INSIG2 interacts with GAPDH (BioGRID) [PMID 32322062]; GJA8 (IntAct/BioGRID) [PMID 32296183]; GOLM1 (IntAct/BioGRID) [PMID 32296183]; GPR152 (IntAct/BioGRID) [PMID 32296183]; GPR37L1 (IntAct/BioGRID) [PMID 32296183]; GPX8 (IntAct/BioGRID) [PMID 32296183]; GSE1 (BioGRID) [PMID 32322062]; H2AZ2 (BioGRID) [PMID 32322062]; HIGD1A (BioGRID) [PMID 32322062]; HMGCR (BioGRID) [PMID 24371122]; HNRNPA1 (BioGRID) [PMID 32322062]; HNRNPA2B1 (BioGRID) [PMID 32322062]; HNRNPK (BioGRID) [PMID 32322062]; HSD17B13 (IntAct/BioGRID) [PMID 32296183]; HSP90AB1 (BioGRID) [PMID 32322062]; HSPA1A (BioGRID) [PMID 19815544, 32322062]; HSPA1B (BioGRID) [PMID 19815544, 32322062]; HSPA4 (BioGRID) [PMID 32322062]; HSPA5 (BioGRID) [PMID 19815544, 32322062]; HSPA6 (BioGRID) [PMID 19815544]; HSPA7 (BioGRID) [PMID 19815544, 32322062]; HSPA8 (BioGRID) [PMID 19815544, 32322062]; HSPA9 (BioGRID) [PMID 32322062]; HSPD1 (BioGRID) [PMID 32322062]; IFNGR2 (IntAct/BioGRID) [PMID 32296183].
INSIG2 interacts with IMPDH2 (BioGRID) [PMID 32322062]; INHBA (BioGRID) [PMID 32322062]; INSIG1 (BioGRID) [PMID 19617589]; JUP (BioGRID) [PMID 19815544]; KIR2DL3 (IntAct/BioGRID) [PMID 32296183]; KRT10 (BioGRID) [PMID 32322062]; KRT2 (BioGRID) [PMID 32322062]; KRT5 (BioGRID) [PMID 32322062]; KRT76 (BioGRID) [PMID 32322062]; KRT8 (BioGRID) [PMID 32322062]; LAMB1 (BioGRID) [PMID 32322062]; LAPTM5 (IntAct/BioGRID) [PMID 32296183]; LGALS7 (BioGRID) [PMID 19815544]; LGALS7B (BioGRID) [PMID 19815544]; LHFPL5 (IntAct/BioGRID) [PMID 32296183]; LMNA (BioGRID) [PMID 24623722]; LSM14A (BioGRID) [PMID 32322062]; MAP7D2 (BioGRID) [PMID 32322062]; MATR3 (BioGRID) [PMID 32322062]; MMGT1 (IntAct/BioGRID) [PMID 32296183]; MTCH2 (BioGRID) [PMID 32322062]; MUC1 (IntAct/BioGRID) [PMID 32296183]; NEMP1 (IntAct/BioGRID) [PMID 32296183]; PCK1 (BioGRID) [PMID 32322062]; PHB2 (BioGRID) [PMID 32322062].
INSIG2 interacts with PHF14 (BioGRID) [PMID 32322062]; PLS3 (BioGRID) [PMID 32322062]; PPM1B (BioGRID) [PMID 32322062]; PRDX1 (BioGRID) [PMID 32322062]; PRLR (IntAct/BioGRID) [PMID 32296183]; PRMT5 (BioGRID) [PMID 32322062]; PSCA (BioGRID) [PMID 32296183]; PSMA2 (BioGRID) [PMID 19815544]; PSMA4 (BioGRID) [PMID 32322062]; PSMA7 (BioGRID) [PMID 19815544]; PSMB1 (BioGRID) [PMID 19815544]; PSMB3 (BioGRID) [PMID 19815544]; PSMB7 (BioGRID) [PMID 32322062]; PSMC2 (BioGRID) [PMID 19815544]; PSMC3 (BioGRID) [PMID 19815544]; PSMC5 (BioGRID) [PMID 19815544]; PSMC6 (BioGRID) [PMID 19815544]; PSMD11 (BioGRID) [PMID 19815544]; PSMD12 (BioGRID) [PMID 19815544]; PSMD13 (BioGRID) [PMID 19815544]; PSMD14 (BioGRID) [PMID 19815544]; PSMD4 (BioGRID) [PMID 19815544]; PVR (IntAct/BioGRID) [PMID 32296183]; PXDN (BioGRID) [PMID 32322062]; RACK1 (BioGRID) [PMID 32322062].
INSIG2 interacts with RANBP1 (BioGRID) [PMID 32322062]; RMDN3 (BioGRID) [PMID 33961781]; RNF139 (BioGRID) [PMID 22143767]; RNF145 (BioGRID) [PMID 29374057]; RNF5 (IntAct/BioGRID) [PMID 25416956, 32296183]; RPN1 (BioGRID) [PMID 19815544]; RPS12 (BioGRID) [PMID 32322062]; RPS18 (BioGRID) [PMID 32322062]; RPS3 (BioGRID) [PMID 32322062]; RUVBL1 (BioGRID) [PMID 32322062]; S1PR5 (BioGRID) [PMID 32322062]; SCAP (BIND/BioGRID/HPRD) [PMID 12242332, 12482938, 16549805, 32322062, 34192549]; SCN3B (IntAct/BioGRID) [PMID 32296183]; SEC23A (BioGRID) [PMID 32322062]; SEC24B (BioGRID) [PMID 32322062]; SLC16A10 (IntAct/BioGRID) [PMID 32296183]; SLC25A11 (BioGRID) [PMID 32322062]; SREBF1 (BioGRID) [PMID 12242332]; SREBF2 (HPRD) [PMID 12242332]; STIM1 (IntAct/BioGRID) [PMID 32296183]; STIP1 (BioGRID) [PMID 32322062]; TAGAP (BioGRID) [PMID 32322062]; TFRC (BioGRID) [PMID 32322062]; THBS1 (BioGRID) [PMID 32322062]; TIMP2 (BioGRID) [PMID 32322062].
INSIG2 interacts with TMEM14B (IntAct/BioGRID) [PMID 32296183]; TMEM237 (IntAct/BioGRID) [PMID 32296183]; TMEM45B (IntAct/BioGRID) [PMID 32296183]; TMEM52B (IntAct/BioGRID) [PMID 32296183]; TMX2 (IntAct/BioGRID) [PMID 32296183]; TPM3 (BioGRID) [PMID 32322062]; TRIM21 (BioGRID) [PMID 32322062]; TRMT10B (BioGRID) [PMID 32322062]; TUBA1C (BioGRID) [PMID 32322062]; TUBA4A (BioGRID) [PMID 32322062]; UBQLN1 (BioGRID) [PMID 19815544]; UBQLN2 (BioGRID) [PMID 19815544]; UQCRC2 (BioGRID) [PMID 32322062]; VCP (BioGRID) [PMID 19815544]; VDAC2 (BioGRID) [PMID 32322062]; VMA21 (IntAct/BioGRID) [PMID 32296183]; VTN (BioGRID) [PMID 32322062]; XIRP2 (BioGRID) [PMID 32322062]; YBX1 (BioGRID) [PMID 32322062]; ZNF598 (BioGRID) [PMID 32322062]; ZNF772 (BioGRID) [PMID 32322062].